Core cleavage complex (CCC)
Drosophila melanogaster, FlyBase gene groups

Identifier: FBgg0000621

Members (3):
- Sym (Symplekin)
- Cpsf73 (Cleavage and polyadenylation specificity factor 73)
- Cpsf100 (Cleavage and polyadenylation specificity factor 100)
